TOSEDOSTAT
Homo sapiens, DGIdb

Targets (20):
- RNPEP (arginyl aminopeptidase): inhibitor; ChEMBL
- NPEPPS (aminopeptidase puromycin sensitive): inhibitor; ChEMBL, TTD
- ERAP1 (endoplasmic reticulum aminopeptidase 1): inhibitor; ChEMBL
- ANPEP (alanyl aminopeptidase, membrane): inhibitor; ChEMBL, TALC
- METAP2 (methionyl aminopeptidase 2): inhibitor; ChEMBL
- AOPEP (aminopeptidase O (putative)): inhibitor; ChEMBL
- XPNPEP3 (X-prolyl aminopeptidase 3): inhibitor; ChEMBL
- ENPEP (glutamyl aminopeptidase): inhibitor; ChEMBL
- ERAP2 (endoplasmic reticulum aminopeptidase 2): inhibitor; ChEMBL
- METAP1 (methionyl aminopeptidase 1): inhibitor; ChEMBL
- LNPEP (leucyl and cystinyl aminopeptidase): inhibitor; ChEMBL
- METAP1D (methionyl aminopeptidase type 1D, mitochondrial): inhibitor; ChEMBL
- LAP3 (leucine aminopeptidase 3): inhibitor; ChEMBL
- DNPEP (aspartyl aminopeptidase): inhibitor; ChEMBL
- RNPEPL1 (arginyl aminopeptidase like 1): inhibitor; ChEMBL
- NPEPL1 (aminopeptidase like 1): inhibitor; ChEMBL
- MFAP1 (microfibril associated protein 1): TTD
- XPNPEP1 (X-prolyl aminopeptidase 1): inhibitor; ChEMBL
- LVRN (laeverin): inhibitor; ChEMBL
- XPNPEP2 (X-prolyl aminopeptidase 2): inhibitor; ChEMBL
